Compound: PD178402
Species: Homo sapiens
Database: Probes & Drugs

Targets (5):
- CHRNA2 (cholinergic receptor nicotinic alpha 2 subunit): cellular pActivity 6.75
- CHRNA3 (cholinergic receptor nicotinic alpha 3 subunit): cellular pActivity 8.52
- CHRNA4 (cholinergic receptor nicotinic alpha 4 subunit): biochemical pActivity 10.26; cellular pActivity 8.89
- CHRNB2 (cholinergic receptor nicotinic beta 2 subunit): biochemical pActivity 10.26; cellular pActivity 8.89
- CHRNB4 (cholinergic receptor nicotinic beta 4 subunit): cellular pActivity 6.72
